Organism: Homo sapiens
Source: Harmonizome dataset Phosphosite Textmining Biological Term Annotations
Set type: biological term
Association: protein-biological term associations by occurrence of biological term in abstracts of publications describing phosphosite on protein
Measurement: association by text-mining

Genes (295):
ABCA1, ABCC9, ACACA, ACACB, ACE, AFAP1, AGTR1, AK7, AKT1, AKT2, AKT3, AMOTL2, ANXA2, AP2B1, APP, ARHGAP35, ARHGDIA, ARHGEF1, ASS1, ATF1, BCAR1, BMX, BRAF, BTG1, CACNA1C,
CACNA1D, CACNA1H, CALD1, CALM1, CAMK2A, CAMK2D, CAMK2G, CAV1, CBL, CCDC80, CCND1, CCNE1, CD36, CDH5, CDK1, CDK2, CDK5, CDKN1A, CDKN1B, CEBPB, CELF2, CFL1, CHUK, CIB1, CLCN3,
CLDN5, CNN1, CORO1B, CREB1, CRYAB, CTNNB1, CTNND1, CTTN, CUL5, CUX1, CXCR4, DAB2, DNM2, DOK2, ECE1, EFNB1, EGFR, EIF2B5, EIF2S1, EIF4E, EIF4EBP1, ENG, EP300, EPHA2, EPHB1,
EPHB2, EPRS1, ERBB2, ESR1, ETS2, EZR, F3, FES, FGF2, FGFR1, FHOD1, FLNA, FLT1, FLT4, FOXC2, FOXO1, FOXO3, FXYD1, FYN, G3BP1, G6PD, GATA2, GATA4, GCH1, GIT1,
GJA1, GMFG, GOLGA2, GP1BA, GSK3A, GSK3B, GUCY1B1, H3-3A, H3C1, HAS2, HDAC2, HDAC4, HDAC5, HDAC7, HDAC9, HDGF, HMGCR, HNRNPC, HNRNPK, HNRNPL, HSP90AB1, HSPB1, HSPB6, ICAM1, ID1,
ID2, IGF1R, IKBKB, INSR, IRF2BP2, IRS1, ITGA4, ITGB1, ITGB3, ITGB4, ITGB5, JAK1, JAK2, JUN, KCNJ11, KCNJ8, KCNK2, KCNK3, KCNMA1, KCNQ4, KDR, KIT, KLF4, KRT18, KRT8,
LIMK1, LIMK2, LTA4H, MAF, MAP2K1, MAP2K2, MAP2K4, MAP3K5, MAP3K7, MAPK1, MAPK14, MAPK3, MAPK7, MAPK8, MAPKAPK2, MAPRE3, MAPT, MARCKS, MBP, MCAM, MET, MFN2, MKLN1, MSN, MTOR,
MYBPC3, MYC, MYL12B, MYL9, MYLK, NFKBIA, NOS1, NOS2, NOS3, NPPA, NPR1, NR1H3, NR4A1, NRP1, OCLN, OSBP, PAK1, PAK2, PARP1, PDCD10, PDGFRA, PDGFRB, PDPK1, PDZK1, PEA15,
PECAM1, PFKFB3, PFN1, PGRMC1, PIK3R1, PKN1, PLA2G4A, PLA2G6, PLCB3, PLCG1, PLCG2, PLEKHG5, PLN, PPARG, PPARGC1A, PPP1R12A, PPP1R14A, PPP1R14B, PPP2CA, PRKAA1, PRKAA2, PRKCA, PRKCB, PRKCD, PRKCQ,
PRKCZ, PRKD1, PRKG1, PRL, PTK2, PTK2B, PTPN6, PTPRA, PTPRB, PTPRH, PTPRJ, PTPRO, PXN, RAF1, RAP1GAP2, RB1, RDX, RELA, RGCC, RGS18, RGS2, RHOA, ROCK2, RPL13A, RPS6,
RPS6KA1, RPS6KA3, RPS6KA5, RPS6KB1, RTN4, RUNX2, RYR2, S1PR1, SDC1, SDC4, SELP, SERPINF1, SGK1, SIRPA, SMAD2, SMAD3, SMTNL1, SP1, SP3, SPHK1, SPRY2, SRC, SSH1, STAT1, STAT3,
STAT5A, STK11, STMN1, SYK, TAGLN, TAL1, TBXA2R, TEK, TFAP2A, TIE1, TNNI3, TP53, TRPC3, TRPC6, TSC1, TSC2, VASP, WASL, YES1, YWHAB

Gene set: vascular
